# hydroxymethylglutaryl-CoA synthase activity

Organism: Caenorhabditis elegans
Source: Gene Ontology annotations
Aspect: molecular function
Evidence codes: IBA biological aspect of ancestor; IEA electronic annotation

Catalysis of the reaction: acetoacetyl-CoA + acetyl-CoA + H2O = (S)-3-hydroxy-3-methylglutaryl-CoA + CoA + H+.

Genes annotated directly (1):
- hmgs-1 (Hydroxymethylglutaryl-CoA synthase): enables, IEA; IBA

Identifier: GO:0004421
Parent terms: is a acyltransferase activity, acyl groups converted into alkyl on transfer
